Organism: Homo sapiens
Source: Harmonizome dataset GeneRIF Biological Term Annotations
Set type: biological term
Association: gene-biological term associations from literature-supported statements describing functions of genes
Measurement: association by literature curation

Genes (12):
- FANCD2 (FA complementation group D2)
- INO80 (INO80 complex ATPase subunit)
- MCM10 (minichromosome maintenance 10 replication initiation factor)
- MCM2 (minichromosome maintenance complex component 2)
- MCM7 (minichromosome maintenance complex component 7)
- POLA1 (DNA polymerase alpha 1, catalytic subunit)
- POLA2 (DNA polymerase alpha 2, accessory subunit)
- POLD3 (DNA polymerase delta 3, accessory subunit)
- POLG (DNA polymerase gamma, catalytic subunit)
- PRIM1 (DNA primase subunit 1)
- PRIMPOL (primase and DNA directed polymerase)
- SSBP1 (single stranded DNA binding protein 1)

Gene list: replisome
A multi-component enzymatic machine at the replication fork which mediates DNA replication. Includes DNA primase, one or more DNA polymerases, DNA helicases, and other proteins. (Gene Ontology, GO_0030894)
